Organism: Mus musculus
Source: Mouse Genome Informatics, Mammalian Phenotype annotations of single-gene genotypes

Genes whose perturbation gives this phenotype (2):
- Cftr (CF transmembrane conductance regulator): Cftr<tm1Cam>/Cftr<tm1Cam> PMID:7685652; Cftr<tm1Bay>/Cftr<tm1Bay> PMID:7505691; Cftr<tm1.1Cwr>/Cftr<tm1.1Cwr> PMID:18802965
- Nup35 (nucleoporin 35): Nup35<m1Apb>/Nup35<m1Apb> PMID:27427419

Phenotype: intestinal mucus accumulation
increase in the amount of mucus contained within the lumin of the intestine
Identifier: MP:0014231
Parent terms: is a abnormal intestine morphology
